TCMDC-125528
Homo sapiens, DGIdb

Targets (5):
- ATM (ATM serine/threonine kinase): DTC
- RAD54L (RAD54 like): DTC
- HPSE (heparanase): DTC
- RACGAP1 (Rac GTPase activating protein 1): DTC
- GAA (alpha glucosidase): DTC
